Organism: Mus musculus
Source: Alliance of Genome Resources curated wild-type expression
Aspect: anatomical structure

Genes expressed here (1):
- Sparcl1 (SPARC-like 1): (TS28, RNA in situ) PMID:9199668

Structure: vasculature of epididymis
Identifier: EMAPA:30795
Parent terms: part of epididymis
